# Myositis

Organism: Homo sapiens
Source: Harmonizome dataset DisGeNET Gene-Disease Associations
Set type: disease
Association: gene-disease associations curated from genetic association studies
Measurement: genetic association by data aggregation from genome-wide association and other genetic association studies

An inflammatory process affecting the skeletal muscles. Causes include infections, injuries, and autoimmune disorders.. Inflammation of a muscle or muscle tissue. (Experimental Factor Ontology, EFO_0000783)

Genes (240):
TIA1, HLA-C, CHI3L1, HMGB1, TGM2, BCL2, TAC1, IL4, CASQ1, CAMP, TTN, RASA1, CABIN1, CCR7, TUBB6, AIF1, CA14, NR0B2, ABCC11, PTPN22, PSMD4, TRIM21, TGFB1, IL6, BICD2,
TNFSF10, HLA-G, CLEC4C, FOXP3, CCR1, RNASEH2A, HSD11B1, PAGR1, UBB, VDR, CX3CR1, HLA-DRB1, CD163, SLCO1B1, GZMB, CD177, HPRT1, GALNS, HFM1, TNFSF13, KLRK1, CAPN3, CKLF, HLA-B, NEB,
SLURP1, PSTPIP1, MUC5B, ACTN3, UBA2, FHL1, PRTN3, CTNNA3, IGF1, SDF4, ANP32B, TLR7, ADAM17, FAM111B, ADIPOQ, FKRP, TLR4, SAMHD1, MMP9, EMD, MIF, KLRC4, F2R, AGER, APBB1,
HARS2, NT5C1A, CCL2, TYK2, ADAR, MBL2, SNRNP70, AARS2, GAST, DNASE1L3, RGS6, ARSF, SRSF5, HLA-DQA1, S100A11, PPIG, TARS1, IL12RB2, IL10, IFNL1, HLA-A, MYH1, MYD88, RBM45, DCPS,
PTGS1, IFNB1, FAS, CCR5, PRR12, APP, BEST1, HSPA5, MEFV, PUF60, RO60, FBXO32, ANKRD1, DMD, DGKQ, NFAT5, KNTC1, C4A, C1QA, TNF, HGS, LAMA2, NLRP3, UBAC2, TRIM63,
ZFP36, PRG2, CETN1, MORC3, DAG1, ATG5, TSPO, NR3C1, MUC1, DPP4, HMGCR, CXCL8, HNRNPA2B1, CXCR4, CR1, IFIH1, SMG7, NCF2, TSHR, VEGFA, CAV3, ALOX5, C1R, PTPN6, OPA1,
LAMP1, IL23R, ATP6V1G2, RNASEH2B, IL1RAPL2, RBBP8, SMUG1, TNPO3, TPO, CRP, IL5, IL1A, PLAAT4, C3, TLR9, HARS1, ABCC8, DYSF, MRC1, ATN1, RNASEH2C, IL18, TNIP1, IL12A, MICB,
PSMB9, TRIM33, TNFRSF1A, PSMB4, PDCD1, IL37, AARS1, IFNA13, IFNA1, ERAP1, CD83, CD274, HSPA1A, IL1RN, CTSS, ACTB, COQ2, CD34, TREX1, CHRM3, GARS1, CCL21, PTGS2, CCL19, FGF21,
MOK, RYR2, DDX39B, ANXA2, GNE, PTPN11, ELANE, HLA-DPB1, PRH2, TNFRSF12A, IFNG, LMNA, IL1B, S100A8, KL, PKM, HSPD1, CD55, RYR1, TLR3, SRSF1, HSPA1B, CD68, MSTN, IL2,
IGFALS, CNN3, PRH1, SPP1, HSPA14, IRAK1, IRF5, CD74, APOE, TARDBP, STAT4, SAE1, S100A4, SOD1, TRIM24

Link: https://www.disgenet.org/browser/0/1/0/C0027121
